modulation by host of symbiont process (GO:0051851)
Mus musculus, miEAA, GO Annotations indirect mature

microRNAs (6):
mmu-miR-466i-3p, mmu-miR-329-3p, mmu-miR-3473c, mmu-miR-1b-5p, mmu-miR-343, mmu-miR-362-3p
